# response to pheromone

Organism: Arabidopsis thaliana
Source: Gene Ontology annotations
Aspect: biological process
Evidence codes: IEP expression pattern; IMP mutant phenotype

Any process that results in a change in state or activity of a cell or an organism (in terms of movement, secretion, enzyme production, gene expression, etc.) as a result of a pheromone stimulus.

Genes annotated directly (2):
- Cand2 (Protein of unknown function, transmembrane-40): involved in, IEP PMID:29702752; IMP PMID:29702752
- GP ALPHA 1 (G protein alpha subunit 1): involved in, IMP PMID:29702752

Identifier: GO:0019236
Synonyms: pheromone response
Parent terms: is a response to chemical
